# insulin metabolic process

Organism: Homo sapiens
Source: Gene Ontology annotations
Aspect: biological process
Evidence codes: IDA direct assay; IEA electronic annotation

The chemical reactions and pathways involving insulin.

Genes annotated directly (3):
- IDE (insulin degrading enzyme): involved in, IDA PMID:18448515
- NLGN2 (neuroligin 2): involved in, IEA
- ERN1 (endoplasmic reticulum to nucleus signaling 1): involved in, IDA (part of cellular response to glucose stimulus) PMID:20103773

Further genes annotated to more specific terms (11):
- CELA2B (chymotrypsin like elastase 2B)
- CTSD (cathepsin D)
- PCSK2 (proprotein convertase subtilisin/kexin type 2)
- SLC30A5 (solute carrier family 30 member 5)
- ERO1B (endoplasmic reticulum oxidoreductase 1 beta)
- SLC30A8 (solute carrier family 30 member 8)
- P4HB (prolyl 4-hydroxylase subunit beta)
- PCSK1 (proprotein convertase subtilisin/kexin type 1)
- YIPF5 (Yip1 domain family member 5)
- CEACAM1 (CEA cell adhesion molecule 1)
- CELA2A (chymotrypsin like elastase 2A)

Identifier: GO:1901142
Synonyms: insulin metabolism
Parent terms: is a protein metabolic process
Child terms with annotated genes: insulin processing (7); insulin catabolic process (5)
